# purine ribonucleotide metabolic process

Organism: Homo sapiens
Source: Harmonizome dataset GO Biological Process Annotations 2023
Set type: biological process
Association: gene-biological process associations from curated gene annotations
Measurement: association by literature curation

The chemical reactions and pathways involving a purine ribonucleotide, a compound consisting of ribonucleoside (a purine base linked to a ribose sugar) esterified with a phosphate group at either the 3' or 5'-hydroxyl group of the sugar. (Gene Ontology, GO_0009150)

Genes (85):
ENPP3, ACOT12, ACSM4, RHOQ, EFNA1, HINT1, ACAT1, ACSM3, SULT2A1, ACOT4, ACSM2A, GNAI3, MLYCD, GPAT4, ACOT7, ATP1A2, BAD, ADSS2, FIGNL1, GIMAP7, ACSL6, ABCC6, GTPBP1, ACSM6, AMPD1,
TPST1, SULT1E1, AMPD3, NADK, ATP1B1, PTHLH, HPRT1, NT5E, SULT1C4, OPA1, LOC344967, ACSM5, OLA1, BAAT, MFN1, ENPP1, ACOT2, ABHD14B, MYH6, ACSF2, ENTPD7, TPST2, MYH4, SULT1A3, HSPA1B,
ADSS1, MYH7, CLPX, RAN, PDE9A, ACSM1, ACLY, BPNT1, ACOT8, SULT1A1, RAB23, LRRK2, GMPR2, PTH, SULT1C3, MYH3, AK4, ACOT1, NT5C2, MYH8, ACOT6, ACOT9, EPHA2, OXSM, SULT2B1,
CTNS, AMPD2, GLYAT, HSPA8, CROT, SULT1B1, ACSM2B, NDUFS1, HSPA1A, SULT1A2

Link: http://amigo.geneontology.org/amigo/term/GO_0009150
